APPL1 (Homo sapiens): relations recorded in MSigDB transcription factor motif sets

APPL1 has its expression controlled by E2F1; E2F4; REL; RELA; SP1; STAT1; TFDP1; TFDP2.